mannose trimming involved in glycoprotein ERAD pathway
Homo sapiens, Gene Ontology annotations

The removal of one or more alpha 1,2-linked mannose residues from a mannosylated protein that occurs as part of glycoprotein ER-associated glycoprotein degradation (gpERAD).

Identifier: GO:1904382
Synonyms: protein alpha-1,2-demannosylation involved in ER-associated glycoprotein degradation; protein alpha-1,2-demannosylation involved in glycoprotein ERAD; protein alpha-1,2-demannosylation involved in glycoprotein ERAD pathway; protein alpha-1,2-demannosylation involved in gpERAD
Parent terms: is a protein deglycosylation involved in glycoprotein catabolic process; is a protein alpha-1,2-demannosylation; part of ubiquitin-dependent glycoprotein ERAD pathway
Aspect: biological process
Evidence codes: IDA direct assay; TAS traceable author statement

Genes annotated directly (3):
- EDEM1 (ER degradation enhancing alpha-mannosidase like protein 1): involved in, TAS
- EDEM3 (ER degradation enhancing alpha-mannosidase like protein 3): involved in, TAS
- MAN1A1 (mannosidase alpha class 1A member 1): involved in, IDA PMID:27108681
